Relations of Homo sapiens UBE2J1 in curated interaction databases, through Pathway Commons

UBE2J1 interacts with ACBD5 (BioGRID) [PMID 34079125]; AQP2 (BioGRID) [PMID 28931009]; ATG9A (BioGRID) [PMID 34369648]; ATP1B4 (BioGRID) [PMID 33961781]; ATP2A1 (BioGRID) [PMID 34079125]; AUP1 (DIP/BioGRID) [PMID 18711132, 20435896, 21857022]; B3GAT1 (BioGRID) [PMID 34079125]; B4GALT3 (BioGRID) [PMID 33961781]; BCAP31 (BioGRID) [PMID 34079125]; BIRC2 (BIND/IntAct/BioGRID/HPRD) [PMID 15861135, 19690564, 28321712]; BIRC3 (HPRD) [PMID 15861135]; BRCA1 (IntAct/BioGRID) [PMID 19690564]; BSG (BioGRID) [PMID 34709727]; CANX (IntAct/BioGRID) [PMID 29568061]; CD63 (BioGRID) [PMID 33961781]; CD79A (IntAct/BioGRID) [PMID 32296183]; CDC42 (BioGRID) [PMID 31871319]; CDS1 (IntAct/BioGRID) [PMID 32296183]; CFTR (IntAct/HPRD) [PMID 16901789, 36012204]; CHST8 (BioGRID) [PMID 33961781]; CKAP4 (BioGRID) [PMID 34079125]; CLEC2B (BioGRID) [PMID 33961781]; CLEC4E (BioGRID) [PMID 34709727]; CLTRN (IntAct/BioGRID) [PMID 32296183]; CNTNAP3 (BioGRID) [PMID 33961781].
UBE2J1 interacts with CREB3 (IntAct/BioGRID) [PMID 21516116]; CYB561 (IntAct/BioGRID) [PMID 32296183]; CYP2C9 (BioGRID) [PMID 34079125]; DDX39A (BioGRID) [PMID 32393512]; DERL1 (IntAct/BioGRID/HPRD) [PMID 16901789, 20435896, 32296183, 34079125]; DERL2 (BioGRID) [PMID 20435896]; DERL3 (BioGRID) [PMID 20435896]; DHFR2 (BioGRID) [PMID 34079125]; DIO2 (BioGRID) [PMID 12933904]; DNAJC1 (BioGRID) [PMID 33957083]; DNAJC16 (BioGRID) [PMID 33957083]; DNAJC25 (BioGRID) [PMID 33957083]; EBP (IntAct/BioGRID) [PMID 32296183]; EDEM1 (BioGRID) [PMID 32423001, 33671632]; ELAVL1 (BioGRID) [PMID 19322201]; ELOVL4 (IntAct/BioGRID) [PMID 32296183]; ELOVL5 (BioGRID) [PMID 34079125]; EMD (BioGRID) [PMID 34079125]; ERGIC1 (BioGRID) [PMID 34079125]; ERGIC2 (BioGRID) [PMID 34079125]; ERGIC3 (IntAct) [PMID 32296183]; ERLEC1 (IntAct/BioGRID) [PMID 22119785]; EVC2 (IntAct/BioGRID) [PMID 26638075]; FAF2 (DIP/BioGRID) [PMID 18711132, 20435896]; FAM209A (IntAct/BioGRID) [PMID 32296183].
UBE2J1 interacts with FAM210B (IntAct/BioGRID) [PMID 32296183]; FCER1G (BioGRID) [PMID 32296183]; FKBP8 (BioGRID) [PMID 32877691]; FUT8 (BioGRID) [PMID 33961781]; GET3 (BioGRID) [PMID 20435896]; GHITM (BioGRID) [PMID 26186194]; GJA1 (BioGRID) [PMID 34079125]; GJD3 (BioGRID) [PMID 34079125]; GKN1 (IntAct/BioGRID) [PMID 32296183]; GOLT1A (IntAct/BioGRID) [PMID 32296183]; GPR182 (BioGRID) [PMID 33961781]; GXYLT1 (BioGRID) [PMID 33961781]; HERC5 (BioGRID) [PMID 35671810]; HLA-A (BioGRID) [PMID 21245296]; HRAS (IntAct) [PMID 30194290]; HSD17B11 (BioGRID) [PMID 34079125]; HSD3B7 (BioGRID) [PMID 34079125]; IL22RA2 (BioGRID) [PMID 33961781]; INSR (IntAct/BioGRID) [PMID 35384245]; JAGN1 (IntAct/BioGRID) [PMID 32296183]; KISS1R (IntAct) [PMID 18772143]; KRAS (IntAct/BioGRID) [PMID 30194290]; LAMP2 (BioGRID) [PMID 34079125]; LAMP3 (BioGRID) [PMID 34079125]; LAPTM5 (IntAct/BioGRID) [PMID 32296183].
UBE2J1 interacts with LMAN1 (BioGRID) [PMID 34079125]; LMNA (BioGRID) [PMID 34079125]; LMNB1 (BioGRID) [PMID 34079125]; LNPK (BioGRID) [PMID 34079125]; LRRC59 (BioGRID) [PMID 34079125]; LRSAM1 (IntAct/BioGRID) [PMID 19690564]; LY6G6C (IntAct/BioGRID) [PMID 32296183]; LYVE1 (IntAct/BioGRID) [PMID 32296183]; MAPKAPK2 (BioGRID) [PMID 24020373]; MFSD14B (IntAct/BioGRID) [PMID 32296183]; MFSD3 (IntAct/BioGRID) [PMID 32296183]; MS4A6E (IntAct/BioGRID) [PMID 32296183]; NME2P1 (IntAct/BioGRID) [PMID 26186194, 28514442, 33961781]; NRAS (IntAct) [PMID 30194290]; NUP155 (BioGRID) [PMID 34079125]; OS9 (DIP/BioGRID) [PMID 18711132, 23097496]; OTULINL (BioGRID) [PMID 31056421]; P2RY2 (BioGRID) [PMID 33961781]; PANX1 (BioGRID) [PMID 34079125]; PJA2 (IntAct/BioGRID) [PMID 19690564]; PLPPR2 (IntAct/BioGRID) [PMID 32296183]; PRKN (IntAct/BioGRID) [PMID 11439185, 12150907, 15603737, 16862145, 24647965, 32814053]; PROKR2 (IntAct/BioGRID) [PMID 32296183]; PTPN1 (BioGRID) [PMID 32877691]; PXMP2 (BioGRID) [PMID 34079125].
UBE2J1 interacts with RAB35 (BioGRID) [PMID 34079125]; RAB3B (BioGRID) [PMID 34079125]; RAB4A (BioGRID) [PMID 34079125]; RAB5A (BioGRID) [PMID 34079125]; RAB5C (BioGRID) [PMID 34079125]; RAB7A (BioGRID) [PMID 34432599]; RAB9A (BioGRID) [PMID 34079125]; RAC2 (BioGRID) [PMID 31871319]; RAC3 (BioGRID) [PMID 31871319]; REEP4 (IntAct/BioGRID) [PMID 32296183]; REEP5 (BioGRID) [PMID 34079125]; RHBDD1 (BioGRID) [PMID 31177093]; RHBDF2 (BioGRID) [PMID 31177093]; RHOA (BioGRID) [PMID 31871319]; RHOC (BioGRID) [PMID 31871319]; RHOD (BioGRID) [PMID 31871319]; RHOG (BioGRID) [PMID 31871319]; RNF133 (BioGRID) [PMID 35831855]; RNF151 (BioGRID) [PMID 35831855]; RNF185 (BioGRID) [PMID 24019521]; RNF2 (IntAct/BioGRID) [PMID 19690564]; RNF26 (BioGRID) [PMID 33472082]; RNF5 (IntAct/BioGRID/HPRD) [PMID 16901789, 21594788]; RPN1 (BioGRID) [PMID 32788342, 34079125]; RPN2 (BioGRID) [PMID 34079125].
UBE2J1 interacts with RRAS2 (BioGRID) [PMID 35831314]; S1PR4 (BioGRID) [PMID 33961781]; SEC11C (IntAct/BioGRID) [PMID 32296183]; SEC61B (BioGRID) [PMID 34079125]; SEC62 (BioGRID) [PMID 34079125]; SEC63 (BioGRID) [PMID 33957083]; SEL1L (IntAct/DIP/BioGRID) [PMID 18711132, 22119785, 28827405]; SLC10A6 (IntAct/BioGRID) [PMID 32296183]; SLC25A46 (BioGRID) [PMID 32877691]; SLC26A5 (IntAct/BioGRID) [PMID 32296183]; SLC39A2 (IntAct) [PMID 32296183]; SSR1 (BioGRID) [PMID 34079125]; ST3GAL1 (IntAct/BioGRID) [PMID 28514442, 33961781]; ST7 (BioGRID) [PMID 29395067]; STIM1 (BioGRID) [PMID 33961781, 34079125]; STX4 (BioGRID) [PMID 34079125]; STX7 (BioGRID) [PMID 34079125]; SYNE3 (BioGRID) [PMID 34079125]; SYVN1 (IntAct/BioGRID) [PMID 19690564, 22119785, 28827405, 31056421, 32614325]; TCTN2 (IntAct/BioGRID) [PMID 26638075]; TCTN3 (IntAct/BioGRID) [PMID 26638075]; TGOLN2 (BioGRID) [PMID 35696571]; TLCD4 (IntAct/BioGRID) [PMID 32296183]; TM4SF18 (IntAct/BioGRID) [PMID 32296183]; TM4SF19 (IntAct/BioGRID) [PMID 32296183].
UBE2J1 interacts with TMEM14B (IntAct/BioGRID) [PMID 32296183]; TMEM17 (IntAct/BioGRID) [PMID 26638075]; TMEM216 (IntAct/BioGRID) [PMID 26638075]; TMEM31 (BioGRID) [PMID 32296183]; TMEM51 (IntAct/BioGRID) [PMID 32296183]; TMPO (BioGRID) [PMID 34079125]; TMPRSS11B (BioGRID) [PMID 34709727]; TMPRSS4 (BioGRID) [PMID 34709727]; TMT1A (BioGRID) [PMID 34079125]; TMX2 (IntAct/BioGRID) [PMID 32296183]; TOPORS (IntAct/BioGRID) [PMID 19690564]; TRHR (IntAct/BioGRID) [PMID 32296183]; TRIM27 (IntAct/BioGRID) [PMID 19549727]; TRIM63 (BioGRID) [PMID 19690564]; UBA1 (IntAct/BioGRID) [PMID 17597759, 19549727, 25260751, 31518855]; UBC (BioGRID) [PMID 27182664, 31518855]; VCP (BioGRID) [PMID 20435896, 29540532]; YOD1 (BioGRID) [PMID 20435896]; ZDHHC15 (IntAct) [PMID 32296183].
UBE2J1 is in a complex with AUP1 (CORUM) [PMID 18711132, 28411238]; BSG (CORUM) [PMID 28411238]; DERL2 (CORUM) [PMID 28411238]; ERLEC1 (CORUM) [PMID 28411238]; ERLIN2 (CORUM) [PMID 28411238]; FAF2 (CORUM) [PMID 18711132, 28411238]; FAM8A1 (CORUM) [PMID 28411238]; HSP90B1 (CORUM) [PMID 28411238]; HSPA5 (CORUM) [PMID 28411238]; OS9 (CORUM) [PMID 18711132, 28411238]; SEL1L (CORUM) [PMID 18711132, 28411238]; SYVN1 (CORUM) [PMID 28411238].